GADD45B (Homo sapiens): relations recorded in curated interaction databases

GADD45B interacts with CCNB1 (BIND/BioGRID/HPRD) [PMID 12124778]; CDK1 (BIND/IntAct/DIP/BioGRID/HPRD) [PMID 10973963, 12124778, 27626412]; CDK11A (BioGRID) [PMID 26885618]; CDKN1A (HPRD) [PMID 8700517]; CFTR (IntAct) [PMID 35156780]; CNOT1 (IntAct/BioGRID) [PMID 28514442, 33961781]; CNOT10 (IntAct/BioGRID) [PMID 28514442, 33961781]; CNOT11 (IntAct/BioGRID) [PMID 28514442, 33961781]; CNOT2 (IntAct/BioGRID) [PMID 28514442, 33961781]; CNOT3 (IntAct/BioGRID) [PMID 28514442, 33961781]; CNOT6 (IntAct/BioGRID) [PMID 28514442, 33961781]; CNOT6L (IntAct/BioGRID) [PMID 28514442, 33961781]; CNOT7 (IntAct/BioGRID) [PMID 28514442, 33961781]; CNOT8 (IntAct/BioGRID) [PMID 28514442, 33961781]; CNOT9 (IntAct/BioGRID) [PMID 28514442, 32296183, 33961781]; EFHC1 (IntAct/BioGRID) [PMID 32296183]; EGR1 (BIND) [PMID 15616591]; ESR1 (HPRD) [PMID 10872826]; GADD45A (BioGRID/HPRD) [PMID 11498536]; GADD45G (HPRD) [PMID 11498536]; GADD45GIP1 (BIND/BioGRID/HPRD) [PMID 12716909]; HBA1 (IntAct/BioGRID) [PMID 28514442, 33961781]; HBA2 (IntAct/BioGRID) [PMID 28514442, 33961781]; IL36A (IntAct/BioGRID) [PMID 28514442, 33961781]; MAP2K6 (IntAct) [PMID 12052864].
GADD45B interacts with MAP2K7 (IntAct/BioGRID/HPRD) [PMID 14743220, 25314077]; MAP3K4 (IntAct/BioGRID/HPRD) [PMID 9827804, 12052864, 16256071, 28514442, 33961781]; MAP3K5 (BioGRID/HPRD) [PMID 14743220]; MAX (BIND) [PMID 12808131]; PCNA (BIND/HPRD) [PMID 10828065, 12124778]; POLR3C (IntAct/BioGRID) [PMID 28514442]; PPARA (HPRD) [PMID 10872826]; PPARD (HPRD) [PMID 10872826]; PPARG (HPRD) [PMID 10872826]; RAVER1 (IntAct/BioGRID) [PMID 28514442, 33961781]; TAF1 (BIND) [PMID 12808131]; TNKS1BP1 (IntAct/BioGRID) [PMID 28514442, 33961781]; TOP3B (BioGRID) [PMID 35748872].
GADD45B is in a complex with CCNB1 (CORUM) [PMID 12124778]; CDK1 (CORUM) [PMID 12124778]; PCNA (CORUM) [PMID 12124778].